# saccharin preference

Organism: Rattus norvegicus
Source: Rat Genome Database, Mammalian Phenotype annotations

subjects demonstrate predilection for saccharine over other offered substance

Genes whose perturbation gives this phenotype (1):
- Cdh13 (cadherin 13): PMID:28387990

Identifier: MP:0002850
Parent terms: is a sweet preference
